Organism: Homo sapiens
Source: ChEA3, literature ChIP-seq library (part 2 of 2)
Content: genes bound by the factor in one published ChIP-seq study

Putative targets, continued:
MRPL49, MRPL53, MRPL54, MRPL58, MRPS11, MRPS12, MRPS14, MRPS17, MRPS18A, MRPS18C, MRPS22, MRPS23, MRPS24, MRPS26, MRPS27, MRPS34, MRPS35, MRPS5, MRPS6, MRRF, MRTFA, MSL1, MSL2, MSMB, MSMO1,
MSN, MSRA, MSRB1, MTA1, MTA2, MTAP, MTERF3, MTERF4, MTF2, MTFP1, MTG1, MTHFD1L, MTHFD2, MTHFR, MTIF3, MTLN, MTMR12, MTMR14, MTMR4, MTSS1, MTTP, MTUS2, MUC1, MUC2, MUC4,
MUTYH, MVB12A, MVB12B, MVD, MVK, MX1, MXD1, MXI1, MXRA7, MYB, MYCBP2, MYEOV, MYH10, MYH11, MYH9, MYL12B, MYL3, MYL6B, MYLIP, MYLK, MYLK2, MYLK4, MYMK, MYO18A, MYO19,
MYO1C, MYO1D, MYO1F, MYO7A, MYO9A, MYOM2, MYOM3, MYPOP, MYT1L, MZF1, N4BP1, NAA11, NAA16, NAA40, NAA80, NABP1, NACA4P, NAGLU, NAPA, NARF, NARS1, NARS2, NAT10, NAV2, NAV3,
NBEA, NBEAL2, NBPF1, NBPF10, NBPF14, NBPF6, NBR1, NCAN, NCAPG2, NCBP2, NCDN, NCF2, NCF4, NCK2, NCLN, NCOA2, NCOA3, NCOA5, NCOR2, NCRUPAR, NDFIP1, NDFIP2, NDRG4, NDST1, NDST2,
NDUFA10, NDUFA12, NDUFA13, NDUFA2, NDUFA3, NDUFB1, NDUFB5, NDUFB9, NDUFC2, NDUFS1, NDUFS3, NDUFS4, NDUFS8, NDUFV2, NDUFV3, NEAT1, NEB, NECAB3, NECTIN1, NECTIN2, NEDD9, NEIL1, NEIL3, NEK3, NEK6,
NEK7, NEK8, NELFA, NELFCD, NEMF, NES, NEU4, NEURL1B, NEURL2, NEURL3, NEURL4, NF2, NFAT5, NFATC1, NFATC2, NFATC2IP, NFATC3, NFATC4, NFE2, NFE2L1, NFE2L2, NFIB, NFIC, NFIX, NFKB1,
NFKB2, NFKBIA, NFU1, NFYB, NGEF, NGFR, NHERF1, NHSL2, NIBAN2, NIBAN3, NID1, NIN, NINJ1, NINJ2, NIPAL1, NIPAL4, NKAIN1, NKD2, NKIRAS1, NKIRAS2, NLE1, NLGN1, NLRP3, NLRP5, NLRP6,
NLRX1, NME6, NME7, NMUR1, NOAZFP, NOC2L, NOC4L, NOD2, NOG, NOL7, NOP10, NOP14, NOP53, NOP56, NOS1AP, NOS3, NOTCH1, NOTCH2, NOTCH2NLA, NOTCH3, NPAT, NPEPL1, NPM1, NPM3, NPPB,
NPRL2, NPTX1, NPY4R, NQO2, NR1D1, NR1H3, NR2C2AP, NR3C1, NR4A1, NR4A2, NR4A3, NRDC, NRF1, NRGN, NRIP1, NRROS, NRTN, NSD1, NSD2, NSFL1C, NSG1, NSL1, NSMAF, NSMCE1, NT5C,
NT5C2, NT5C3A, NT5DC1, NT5DC3, NT5M, NTMT1, NTN1, NTN3, NTN5, NTRK1, NTRK2, NUAK2, NUB1, NUBP1, NUBP2, NUCB1, NUCB2, NUCKS1, NUDCD1, NUDCD3, NUDT15, NUDT19, NUDT3, NUDT5, NUDT9,
NUF2, NUFIP1, NUFIP2, NUP133, NUP153, NUP210, NUP214, NUP35, NUP98, NUTF2, NUTM2A, NXF1, NXPE3, NXPH3, NXT1, NYNRIN, OBP2B, OCA2, OCIAD1, ODC1, ODF1, ODF2L, OGA, OGDH, OGDHL,
OGFOD2, OGG1, OIP5, OLFML3, OMA1, OPA1, OPCML, OPHN1, OPN1LW, OR2S2, OR2V2, OR4N3P, OR51B6, OR51M1, OR52A1, OR7C1, OR8D1, OR8G5, ORAI1, ORAI2, ORC3, ORC4, ORMDL1, ORMDL3, OSBPL11,
OSBPL1A, OSBPL3, OSBPL5, OSBPL6, OSBPL8, OSCP1, OSGIN2, OSTCP1, OSTM1, OTOF, OTOP2, OTOS, OTUD4, OTUD5, OTUD7B, OTULIN, OVOL1, OXR1, OXT, P2RX4, P2RX7, P3H1, P4HTM, PA2G4, PA2G4P4,
PABIR1, PABPC1, PACS1, PACS2, PACSIN2, PADI1, PADI4, PAEP, PAFAH1B3, PAFAH2, PAICS, PAK1, PAK2, PALD1, PALLD, PANK1, PANX1, PAPOLG, PAQR5, PARD3, PARD3B, PARK7, PARL, PARN, PARP1,
PARP11, PARP4, PARP6, PARS2, PARVB, PBRM1, PBX1, PBX4, PC, PCBD2, PCBP1, PCDH1, PCF11, PCGF6, PCID2, PCIF1, PCM1, PCMT1, PCNA, PCNT, PCNX2, PCNX3, PCP4, PCSK6, PDAP1,
PDCD1, PDCD10, PDCD11, PDE12, PDE3B, PDE4A, PDE4D, PDE4DIP, PDE6D, PDE8A, PDE9A, PDGFB, PDGFC, PDHB, PDIA5, PDIA6, PDIK1L, PDLIM1, PDLIM5, PDP1, PDP2, PDS5B, PDSS2, PDXDC1, PDZD2,
PDZD4, PDZD8, PEBP4, PECAM1, PEDS1, PEDS1-UBE2V1, PEF1, PEG3, PELI1, PELI2, PELO, PELP1, PEMT, PEPD, PER1, PES1, PEX10, PEX3, PEX6, PEX7, PFKFB3, PFN1, PFN4, PGAM5, PGAP2,
PGBD2, PGLS, PGM1, PGM2, PGM3, PGPEP1, PGS1, PHACTR1, PHACTR2, PHACTR3, PHACTR4, PHETA1, PHF12, PHF13, PHF2, PHF20, PHF20L1, PHF21A, PHF3, PHF5A, PHF7, PHIP, PHLPP1, PHRF1, PHTF1,
PI16, PI4KA, PIAS2, PIAS3, PIAS4, PICALM, PICSAR, PIEZO1, PIGC, PIGF, PIGL, PIGN, PIGT, PIGU, PIGW, PIGZ, PIH1D1, PIH1D2, PIK3AP1, PIK3CA, PIK3CB, PIK3CD, PIK3R1, PIK3R2, PIK3R3,
PILRA, PILRB, PIM1, PIMREG, PINX1, PIP4K2A, PIP4K2B, PIP4P1, PIP4P2, PIP5K1B, PIRT, PITPNC1, PITPNM2, PITRM1, PJA2, PKD1L1, PKHD1, PKIA, PKIG, PKM, PKMYT1, PKN2, PKP4, PLA2G15, PLA2G6,
PLAC8, PLAT, PLAUR, PLBD2, PLCB2, PLCE1, PLCG2, PLCL2, PLCXD2, PLD3, PLD6, PLEC, PLEKHA2, PLEKHA6, PLEKHA8, PLEKHB1, PLEKHF1, PLEKHF2, PLEKHG3, PLEKHG6, PLEKHM3, PLEKHO2, PLLP, PLPPR2, PLS1,
PLXNA4, PLXNB2, PMAIP1, PMM2, PMP22, PMPCA, PMS1, PMS2P11, PNKP, PNMA1, PNMA8B, PNPLA3, PNPLA6, PNPLA7, PNPO, PNPT1, POC1A, POFUT2, POFUT4, POGLUT1, POGLUT3, POLE, POLE3, POLE4, POLG,
POLG2, POLI, POLR1A, POLR1B, POLR2B, POLR2C, POLR2E, POLR2H, POLR2I, POLR3B, POLR3K, POLRMT, POMC, POMP, POMT1, POR, POTEA, POU2AF1, POU4F3, POU6F2, PPA2, PPARD, PPARGC1A, PPARGC1B, PPAT,
PPCDC, PPCS, PPFIA1, PPIA, PPIAL4A, PPIB, PPIE, PPIF, PPIG, PPIL2, PPM1A, PPM1G, PPM1H, PPM1M, PPP1CB, PPP1CC, PPP1R12A, PPP1R13L, PPP1R14B, PPP1R21, PPP1R3B, PPP1R9A, PPP1R9B, PPP2CA, PPP2R1A,
PPP2R5A, PPP2R5B, PPP3CA, PPP4R1, PPP4R1L, PPP4R3A, PPP6R1, PPP6R3, PPRC1, PPT1, PRAF2, PRAM1, PRAP1, PRCC, PRCD, PRCP, PRDM10, PRDM10-DT, PRDM11, PRDM15, PRDM16, PRDM8, PRDX1, PRDX2, PRDX5,
PRELID1, PRELID3A, PREX1, PRF1, PRICKLE1, PRIM1, PRKAB2, PRKACA, PRKAG1, PRKAR1A, PRKAR1B, PRKAR2B, PRKCA, PRKCB, PRKCE, PRKCI, PRKCZ, PRKDC, PRKG1, PRKN, PRKRA, PRLH, PRM1, PRMT3, PRMT5,
PRMT7, PRMT9, PROC, PROK2, PRORP, PRP4K, PRPF31, PRPF4, PRPF6, PRPS1, PRPSAP1, PRPSAP2, PRR19, PRR5, PRR5L, PRR7, PRRC2C, PRSS16, PRSS22, PRSS35, PRSS42P, PRTFDC1, PRUNE2, PRX, PSD2,
PSD4, PSIP1, PSMA1, PSMA3, PSMA4, PSMA5, PSMC5, PSMD12, PSMD13, PSMD7, PSMG1, PSMG4, PSPH, PTBP3, PTDSS1, PTDSS2, PTEN, PTGDS, PTGER3, PTGES, PTGES2, PTGR3, PTK2, PTK2B, PTMA,
PTOV1, PTP4A1, PTP4A2, PTP4A3, PTPDC1, PTPN1, PTPN11, PTPN12, PTPN14, PTPN18, PTPN20, PTPN22, PTPN23, PTPN4, PTPN6, PTPRE, PTPRF, PTPRH, PTPRN2, PTS, PTTG1, PTTG1IP, PUM2, PUM3, PURA,
PURB, PVALB, PVT1, PWP1, PWP2, PWWP2A, PWWP2B, PXMP2, PXT1, PXYLP1, PYCR3, PYGB, PYGO2, PYM1, PYROXD2, PZP, QSER1, QSOX2, QTMAN, QTRT1, RAB10, RAB11B, RAB11FIP1, RAB14, RAB24,
RAB27B, RAB31, RAB33A, RAB33B, RAB37, RAB3D, RAB3GAP1, RAB40C, RAB4A, RAB5A, RAB5B, RAB7A, RABAC1, RABGAP1, RABGAP1L, RABGEF1, RABGGTB, RABL2A, RAC2, RAD1, RAD23B, RAD50, RAD51AP1, RAD51B, RAD52,
RAD54L2, RAD9B, RAI1, RALB, RALBP1, RALGAPA2, RALGDS, RALGPS1, RAMP1, RAMP3, RAN, RANBP1, RANBP2, RANBP6, RANGAP1, RAP1B, RAP1GAP2, RAP2B, RAPGEF1, RARA, RARG, RARRES2, RARS2, RASA1, RASA2,
RASA3, RASAL2, RASD2, RASGRF1, RASGRP2, RASSF1, RASSF3, RASSF5, RAVER1, RB1, RBBP5, RBFOX1, RBL1, RBL2, RBM14, RBM15, RBM15B, RBM17, RBM18, RBM25, RBM28, RBM4B, RBM5, RBM6, RBMXL1,
RBPJ, RBPMS, RBSN, RBX1, RCAN1, RCBTB2, RCC2, RCE1, RCHY1, RCN2, RCN3, RCOR1, RCOR2, RCOR3, RD3, RDH10, RDH13, RDX, REEP3, REEP5, RELL1, RELT, REPIN1, RERE, RETREG2,
RETREG3, REV1, REV3L, REXO2, REXO6P, RFC2, RFC4, RFESD, RFFL, RFK, RFLNB, RFX1, RFX7, RFXAP, RGL1, RGS1, RGS10, RGS12, RGS13, RGS14, RGS3, RGS6, RHBDD1, RHBDL1, RHBDL3,
RHOB, RHOBTB2, RHOBTB3, RHOF, RHOT1, RIC1, RIC3, RICTOR, RIF1, RILPL2, RIN1, RIN3, RINL, RIOK3, RIPOR1, RIPOR2, RIT1, RLIM, RMDN2, RMDN3, RMND1, RMND5B, RMRP, RNASE1, RNASE2,
RNASE3, RNASE6, RNASEH1, RNASEH2B, RNASET2, RNF121, RNF123, RNF126, RNF130, RNF138, RNF139, RNF141, RNF146, RNF149, RNF157, RNF166, RNF170, RNF187, RNF19A, RNF213, RNF216, RNF24, RNF34, RNF4, RNF40,
RNF44, RNFT1, RNH1, RNMT, RNPS1, RNU11, RNU4ATAC, RNU6ATAC, RPA3, RPAIN, RPAP3, RPE, RPGRIP1, RPIA, RPL13A, RPL13AP5, RPL14, RPL15, RPL18A, RPL18AP3, RPL22, RPL22L1, RPL23, RPL27A, RPL29,
RPL29P2, RPL31, RPL37, RPL39L, RPL4, RPL5, RPL7, RPLP2, RPN1, RPP40, RPRD1A, RPS10P7, RPS14, RPS16, RPS19, RPS19BP1, RPS23, RPS25, RPS26, RPS29, RPS2P32, RPS3A, RPS5, RPS6KA1, RPS6KA2,
RPS6KA4, RPS6KA5, RPS7, RPS8, RPS9, RPTOR, RRAGA, RREB1, RRM1, RRM2B, RRP1, RRP7A, RRP9, RSBN1, RSL24D1, RSPH1, RSPH14, RSRC1, RSU1, RTEL1, RTF1, RTN1, RTN4, RTN4R, RTN4RL2,
RTP3, RTTN, RUBCN, RUFY2, RUNDC3A, RUNX1, RUNX2, RUNX3, RWDD2A, RWDD4, RXRA, RXRG, RYBP, RYR1, RYR3, S100A4, S100A6, S100B, S1PR4, SAA4, SAAL1, SAC3D1, SACK1F, SACM1L, SACS,
SAMD12, SAMD13, SAMD4A, SANBR, SAP30, SARAF, SARS2, SASH3, SASS6, SBDSP1, SBF2, SBNO2, SCAF1, SCAF11, SCAF8, SCAI, SCAMP1, SCAMP3, SCAMP4, SCAND2P, SCAP, SCARB1, SCARB2, SCARNA1, SCARNA10,
SCD, SCD5, SCML2, SCN9A, SCOC, SCPEP1, SCRIB, SCRN1, SCT, SCUBE1, SCUBE3, SCYL3, SDC1, SDC3, SDF2, SDF4, SDHAF1, SDHAF2, SDHAP1, SDHB, SDK1, SDR9C7, SEC14L1, SEC14L2, SEC14L3,
SEC22B, SEC22C, SEC23B, SEC23IP, SEC24B, SEC31A, SECISBP2, SECISBP2L, SEH1L, SEL1L, SELP, SELPLG, SEMA3D, SEMA4D, SEMA6A, SEMA7A, SENP8, SEPHS2, SEPSECS, SERBP1, SERF2, SERGEF, SERINC2, SERP2, SERPINE1,
SERPINE2, SERTAD1, SERTAD2, SESN3, SETD1A, SETD2, SETD5, SETMAR, SETX, SF3A1, SF3A3, SF3B1, SF3B2, SF3B5, SFI1, SFRP5, SFSWAP, SFT2D1, SFT2D3, SFXN2, SFXN5, SGMS1, SGO1, SGO2, SGPL1,
SH2B3, SH2D3C, SH2D4B, SH2D6, SH3BGRL3, SH3BP1, SH3BP2, SH3BP5, SH3BP5L, SH3GLB1, SH3GLB2, SH3KBP1, SH3RF3, SH3TC1, SH3TC2, SHANK3, SHC3, SHC4, SHE, SHF, SHH, SHISA4, SHISA5, SHISA7, SHROOM2,
SIGIRR, SIGLEC10, SIGLEC5, SIGLEC6, SIGLEC8, SIGMAR1, SIK1, SIK3, SINHCAF, SIPA1L3, SIRAL2, SIRPB2, SIRPD, SIRT1, SIRT5, SIRT6, SIT1, SIVA1, SKA2, SKAP1, SKI, SKIL, SKP2, SLA, SLA2,
SLAIN2, SLBP, SLC11A1, SLC12A2-DT, SLC12A6, SLC12A8, SLC12A9, SLC13A2, SLC15A4, SLC16A3, SLC16A5, SLC16A7, SLC17A5, SLC17A7, SLC19A1, SLC1A4, SLC1A5, SLC22A11, SLC22A20P, SLC22A23, SLC25A15, SLC25A19, SLC25A23, SLC25A3, SLC25A33,
SLC25A38, SLC25A40, SLC25A45, SLC25A46, SLC25A51, SLC26A5, SLC27A4, SLC27A6, SLC28A3, SLC29A1, SLC2A1, SLC2A3, SLC2A6, SLC30A1, SLC30A9, SLC31A2, SLC33A2, SLC35A2, SLC35A4, SLC35A5, SLC35B1, SLC35B3, SLC35B4, SLC35C1, SLC35D3,
SLC35E3, SLC35F5, SLC35H1, SLC37A3, SLC38A1, SLC38A10, SLC38A2, SLC39A13, SLC39A6, SLC39A9, SLC3A2, SLC43A3, SLC44A1, SLC44A3, SLC45A4, SLC46A1, SLC48A1, SLC49A4, SLC4A1, SLC50A1, SLC66A1, SLC67A1-AS, SLC6A12, SLC6A13, SLC6A6,
SLC7A1, SLC7A10, SLC7A5, SLC7A5P2, SLC7A6OS, SLC9A1, SLC9A3, SLC9B1, SLCO2B1, SLIT3, SLTM, SMAD2, SMAD3, SMAD4, SMAD7, SMARCA2, SMARCA4, SMARCAL1, SMARCB1, SMARCC1, SMARCD2, SMC3, SMCP, SMG1, SMG5,
SMPD1, SMPD2, SMPD3, SMYD3, SNAI1, SNAI3, SNAI3-AS1, SNAP29, SNAP91, SNAPC2, SNAPC3, SNAPC5, SND1, SNHG10, SNHG12, SNHG7, SNORA31, SNORA7B, SNORA80B, SNORD103A, SNORD12, SNORD37, SNORD68, SNORD83B, SNPH,
SNRNP200, SNRNP70, SNRPA, SNRPA1, SNRPB, SNRPD3, SNRPN, SNTG2, SNUPN, SNURF, SNX12, SNX14, SNX15, SNX17, SNX20, SNX27, SNX29, SNX30, SNX5, SNX8, SOCS1, SOCS2, SOCS3, SOCS4, SOD2,
SORBS3, SORCS1, SORCS2, SORL1, SOST, SOX12, SOX8, SP1, SP100, SP3, SP4, SP5, SP7, SPA17, SPAG4, SPAG6, SPAG8, SPAG9, SPARC, SPATA13, SPATA4, SPCS1, SPCS2, SPG11, SPG21,
SPI1, SPIN1, SPINK1, SPIRE1, SPIRE2, SPMIP8, SPN, SPOP, SPOPL, SPR, SPRY1, SPRY4, SPSB2, SPSB3, SPTBN1, SPTBN4, SPTY2D1, SQLE, SQSTM1, SRC, SRCIN1, SRD5A1, SREBF2, SRFBP1, SRGAP1,
SRP14, SRP54, SRP9, SRPK2, SRRD, SRRM1, SRSF3, SRSF5, SRSF6, SRSF9, SS18, SSBP2, SSBP4, SSH1, SSNA1, SSR1, SSR3, SSX2IP, ST14, ST18, ST20, ST3GAL1, ST3GAL2, ST3GAL3, ST3GAL4,
ST3GAL5, ST6GAL1, ST6GALNAC1, ST6GALNAC4, ST7, ST7-AS2, ST8SIA6, STAB1, STAG1, STAM2, STAP1, STARD3, STARD4, STARD8, STAT1, STAT2, STAT3, STAT5A, STAT5B, STAT6, STAU1, STIL, STING1, STK10, STK11,
STK11IP, STK16, STK17A, STK17B, STK24, STK25, STK38L, STK39, STK4, STMN1, STMN3, STN1, STOM, STOML1, STON2, STRADB, STRBP, STRN3, STRN4, STT3B, STX11, STX16, STX18, STX3, STX4,
STXBP2, STXBP3, STXBP5, STYK1, STYX, STYXL1, SUB1, SUCLG1, SUDS3, SUGT1, SUMF1, SUMF2, SUMO3, SUN1, SUPT20HL2, SUPT3H, SUPT4H1, SUPT6H, SUPV3L1, SURF4, SURF6, SUSD3, SUSD6, SV2C, SVIL,
SVIP, SWAP70, SYAP1, SYK, SYMPK, SYN1, SYN3, SYNE1, SYNGAP1, SYNJ1, SYNJ2, SYNPO2, SYNRG, SYPL1, SYT11, SYT12, SYT2, SYT6, SYT7, SYT8, SYTL2, SYTL3, SYVN1, TAB1, TAC4,
TACC1, TACO1, TADA1, TADA2B, TAF10, TAF12, TAF15, TAF1B, TAF6L, TAFA1, TAFA5, TAGLN2, TAL1, TALDO1, TAMALIN, TANC2, TAOK3, TARBP2, TAS2R39, TAS2R40, TATDN1, TATDN3, TAX1BP1, TBC1D1, TBC1D14,
TBC1D2, TBC1D20, TBC1D22A, TBC1D5, TBC1D8, TBCB, TBCC, TBCD, TBCEL, TBKBP1, TBL1X, TBPL1, TBX21, TBXA2R, TBXAS1, TCAF1, TCAM1P, TCEA2, TCEA3, TCERG1, TCF12, TCF20, TCF3, TCF4, TCP1,
TCP11, TCP11L1, TCTA, TDH, TDRD3, TDRKH, TEC, TECPR2, TECR, TEF, TENT4A, TENT5A, TENT5B, TESC, TET1, TEX10, TEX14, TEX2, TFAP2E, TFAP4, TFB1M, TFB2M, TFF3, TFIP11, TFPT,
TFRC, TG, TGFA, TGFB1, TGFBR2, TGM2, TGOLN2, TGS1, TH, THAP10, THAP12, THAP2, THAP7, THAP9, THBD, THBS1, THBS2, THEM4, THNSL1, THOC1, THOC6, THRAP3, THSD4, THUMPD2, THUMPD3,
TICAM1, TICAM2, TIGD1, TIGD4, TIGD5, TIGD6, TIMCCP1, TIMM17A, TIMM44, TIMP1, TIMP2, TINF2, TIPARP, TIPE2, TIPE3, TK2, TKFC, TKT, TLCD3B, TLE2, TLE4, TLL2, TLN1, TLR10, TLX1,
TM2D2, TM4SF20, TM4SF4, TM9SF1, TM9SF2, TMBIM4, TMBIM6, TMC8, TMCC1, TMCC2, TMCO1, TMED10, TMED7-TICAM2, TMED9, TMEM106A, TMEM106C, TMEM11, TMEM115, TMEM117, TMEM120B, TMEM121, TMEM127, TMEM130, TMEM131, TMEM141,
TMEM158, TMEM164, TMEM167A, TMEM168, TMEM170B, TMEM177, TMEM18, TMEM186, TMEM187, TMEM201, TMEM208, TMEM209, TMEM216, TMEM229B, TMEM237, TMEM25, TMEM255B, TMEM37, TMEM38A, TMEM39B, TMEM41A, TMEM41B, TMEM42, TMEM43, TMEM44,
TMEM52, TMEM59, TMEM67, TMEM68, TMEM71, TMEM72, TMEM79, TMEM86B, TMEM87A, TMEM94, TMEM97, TMOD3, TMPO, TMPRSS13, TMSB10, TMSB4XP8, TMTC2, TMX1, TMX4, TNFAIP3, TNFRSF10B, TNFRSF10C, TNFRSF10D, TNFRSF12A, TNFRSF14,
TNFRSF19, TNFRSF1A, TNFRSF9, TNFSF10, TNFSF11, TNFSF14, TNIK, TNIP1, TNIP3, TNK2, TNKS, TNRC6A, TNRC6B, TNRC6C, TNS1, TNS3, TOB2, TOE1, TOGARAM2, TOLLIP, TOM1, TOMM20, TOMM40, TOMM5, TONSL,
TOP1, TOP2A, TOP2B, TOR1A, TOR1AIP1, TOR1B, TOR2A, TP53BP1, TP53I11, TP53I3, TPCN2, TPD52L2, TPM1, TPM3, TPP2, TPRA1, TPRG1L, TPSAB1, TPSD1, TPST1, TPTE2, TRABD, TRAF3IP3, TRAF5, TRAF6,
TRAFD1, TRAK1, TRAK2, TRAM2, TRAP1, TRAPPC2B, TRAPPC3, TRAPPC4, TRAPPC5, TRAPPC9, TRDMT1, TREH, TREM1, TRERF1, TRIAP1, TRIB1, TRIL, TRIM13, TRIM2, TRIM24, TRIM25, TRIM35, TRIM38, TRIM41, TRIM48,
TRIM52, TRIM55, TRIM56, TRIM58, TRIM63, TRIM7, TRIM8, TRIP11, TRIP13, TRIT1, TRMT1, TRMT10A, TRMT13, TRMT2A, TRMT6, TRMT61A, TRMT61B, TRMU, TRNT1, TRPC1, TRPC4AP, TRPM1, TRPM5, TRPS1, TRPV5,
TRPV6, TSC22D2, TSC22D3, TSEN15, TSEN34, TSEN54, TSFM, TSG101, TSHZ1, TSKU, TSN, TSNARE1, TSNAX, TSNAX-DISC1, TSPAN14, TSPAN16, TSPAN18, TSPAN32, TSPAN4, TSPAN9, TSPY4, TSPYL1, TSSC4, TTC14, TTC19,
TTC33, TTC36, TTC38, TTC5, TTC7A, TTI1, TTL, TTLL1, TTLL11, TTLL12, TTLL9, TTTY18, TTTY3B, TTYH1, TTYH2, TTYH3, TUBA1A, TUBA1B, TUBA1C, TUBAL3, TUBB2A, TUBB2B, TUBB4B, TUBG1, TUBGCP2,
TUBGCP3, TUFM, TUG1, TUSC1, TWF2, TXK, TXLNB, TXN2, TXNDC11, TXNDC15, TXNDC17, TXNRD1, TXNRD2, TYRO3, TYROBP, U2AF1, UAP1, UBA2, UBA52, UBAC1, UBALD2, UBAP1, UBAP2, UBASH3A, UBB,
UBC, UBE2B, UBE2D2, UBE2E1, UBE2F, UBE2I, UBE2J2, UBE2M, UBE2Q1, UBE2Q2P1, UBE2QL1, UBE2S, UBE2V1, UBE2W, UBE2Z, UBE3B, UBFD1, UBIAD1, UBL5, UBL7, UBLCP1, UBQLN1, UBR3, UBR4, UBTF,
UBXN4, UBXN7, UCHL5, UCKL1-AS1, UCN3, UCP2, UFD1, UFSP2, UGCG, UGDH, UGGT2, UGP2, UIMC1, ULK2, ULK4, ULK4P3, UMODL1, UNC119B, UNC13A, UNC50, UNC5A, UNC5CL, UNC79, UNK, UPF2,
UPF3A, UPK2, UQCRC1, UQCRH, UROC1, USF2, USH1G, USO1, USP1, USP14, USP16, USP18, USP20, USP22, USP28, USP3, USP30, USP31, USP32, USP34, USP36, USP37, USP4, USP42, USP45,
USP48, USP5, USP6NL, USPL1, UST, UTRN, UTS2B, UVSSA, UXS1, UXT, VAC14, VAMP1, VAMP2, VANGL2, VAPA, VAPB, VASH1, VASP, VAV1, VAV2, VAV3, VCF1, VCL, VCPIP1, VDAC2,
VDR, VEGFA, VEGFC, VEZF1, VIL1, VIM, VIRMA, VKORC1, VMP1, VPREB1, VPS13B, VPS13D, VPS16, VPS26C, VPS29, VPS33A, VPS36, VPS37B, VPS37C, VPS41, VPS53, VPS8, VRK1, VRK2, VRK3,
VSIG10L, VSX1, VTA1, WASF1, WASF3, WASH3P, WASHC4, WASL, WBP2, WDFY2, WDHD1, WDR1, WDR18, WDR24, WDR27, WDR4, WDR41, WDR53, WDR54, WDR6, WDR7, WDR70, WDR75, WDR77, WDR81,
WDR88, WDR93, WEE1, WIPF1, WNK1, WNT10A, WNT5B, WNT7B, WRNIP1, WT1, WTAP, WWOX, WWP2, WWTR1, XBP1, XCR1, XDH, XIRP1, XKR5, XKR6, XKR9, XPA, XPC, XPNPEP2, XPO1,
XPO6, XRCC4, XRRA1, XTBD1, XYLT1, YBX3, YDJC, YIF1B, YPEL3, YPEL5, YTHDF1, YWHAB, YWHAG, YWHAH, YWHAQ, YWHAZ, YY1, ZBED4, ZBED5, ZBP1, ZBTB1, ZBTB10, ZBTB11, ZBTB16, ZBTB17,
ZBTB18, ZBTB2, ZBTB20, ZBTB3, ZBTB35, ZBTB37, ZBTB39, ZBTB4, ZBTB45, ZBTB46, ZBTB49, ZBTB7A, ZC2HC1C, ZC3H10, ZC3H12C, ZC3H14, ZC3H15, ZC3H3, ZC3H4, ZC3H6, ZC3HAV1, ZCCHC14, ZCCHC2, ZCCHC24, ZCCHC7,
ZCCHC8, ZCCHC9, ZCWPW1, ZDHHC11, ZDHHC13, ZDHHC19, ZDHHC3, ZDHHC5, ZDHHC7, ZDHHC8BP, ZFAND3, ZFAT, ZFC3H1, ZFP28, ZFP36L2, ZFP90, ZFPL1, ZFPM1, ZFPM2, ZFR2, ZFTRAF1, ZFYVE27, ZFYVE28, ZFYVE9, ZGPAT,
ZHX2, ZIM2, ZKSCAN1, ZKSCAN2, ZMAT4, ZMIZ1, ZMYM4, ZMYM6, ZMYND10, ZMYND19, ZMYND8, ZNF10, ZNF133, ZNF140, ZNF142, ZNF143, ZNF148, ZNF160, ZNF174, ZNF175, ZNF180, ZNF181, ZNF184, ZNF200, ZNF207,
ZNF221, ZNF224, ZNF23, ZNF230, ZNF24, ZNF251, ZNF274, ZNF276, ZNF277, ZNF281, ZNF287, ZNF292, ZNF3, ZNF318, ZNF326, ZNF329, ZNF331, ZNF333, ZNF334, ZNF335, ZNF33A, ZNF33B, ZNF341, ZNF354A, ZNF367,
ZNF37A, ZNF383, ZNF384, ZNF395, ZNF397, ZNF398, ZNF408, ZNF416, ZNF418, ZNF420, ZNF426, ZNF438, ZNF442, ZNF444, ZNF446, ZNF460, ZNF469, ZNF470, ZNF48, ZNF487, ZNF497, ZNF500, ZNF501, ZNF511, ZNF512B,
ZNF513, ZNF516, ZNF518A, ZNF527, ZNF529, ZNF532, ZNF541, ZNF542P, ZNF543, ZNF547, ZNF550, ZNF554, ZNF557, ZNF558, ZNF561, ZNF562, ZNF564, ZNF566, ZNF568, ZNF569, ZNF573, ZNF584, ZNF585B, ZNF586, ZNF589,
ZNF592, ZNF621, ZNF627, ZNF629, ZNF639, ZNF648, ZNF652, ZNF653, ZNF664, ZNF674, ZNF683, ZNF687, ZNF69, ZNF691, ZNF692, ZNF700, ZNF706, ZNF710, ZNF716, ZNF740, ZNF749, ZNF75A, ZNF767P, ZNF771, ZNF784,
ZNF787, ZNF791, ZNF8, ZNF815P, ZNF829, ZNF837, ZNF879, ZNRD2, ZNRF2, ZNRF3, ZP3, ZSCAN2, ZSCAN22, ZSCAN23, ZSCAN31, ZSCAN32, ZSCAN5A, ZSWIM6, ZSWIM7, ZYG11B, ZYX

Experiment (factor, PMID, method, cell type, species): RUNX1 21571218 CHIPSEQ MEGAKARYOCYTES HUMAN
